Compound: phenacemide
Species: Homo sapiens
Database: DSigDB
Evidence: PubChem bioassay activity

Targets (1):
- ESR1 (estrogen receptor 1): Potency 33.4915 uM
